microRNA set: EIF3L
Species: Homo sapiens
Database: miEAA, NPInter mature

microRNAs (7):
hsa-miR-141-3p hsa-miR-200a-5p hsa-miR-219a-5p hsa-miR-340-5p hsa-miR-494-3p hsa-miR-769-3p hsa-miR-9-5p
